anosmia
Homo sapiens, GenCC gene-disease validity submissions

Identifier: MONDO:0010528

Genes (2):
- CNGA2 (cyclic nucleotide gated channel subunit alpha 2): limited (x-linked, Ambry Genetics)
- TENM1 (teneurin transmembrane protein 1): limited (x-linked, Ambry Genetics)
